Set: Insulin-Like Growth Factor I Deficiency
Species: Homo sapiens
Database: Harmonizome dataset DisGeNET Gene-Disease Associations
Link: https://www.disgenet.org/browser/0/1/0/C1837475
Set type: disease
Association: gene-disease associations curated from genetic association studies
Measurement: genetic association by data aggregation from genome-wide association and other genetic association studies

Genes (27):
- AGT (angiotensinogen)
- APP (amyloid beta precursor protein)
- CNTF (ciliary neurotrophic factor)
- DEFB103A (defensin beta 103A)
- DEFB103B (defensin beta 103B)
- DEFB4A (defensin beta 4A)
- DEFB4B (defensin beta 4B)
- DESI1 (desumoylating isopeptidase 1)
- GH1 (growth hormone 1)
- GHR (growth hormone receptor)
- GHRH (growth hormone releasing hormone)
- GHRHR (growth hormone releasing hormone receptor)
- IGF1 (insulin like growth factor 1)
- IGFALS (insulin like growth factor binding protein acid labile subunit)
- IGFBP3 (insulin like growth factor binding protein 3)
- KDM6A (lysine demethylase 6A)
- MANF (mesencephalic astrocyte derived neurotrophic factor)
- PROP1 (PROP paired-like homeobox 1)
- PTEN (phosphatase and tensin homolog)
- RET (ret proto-oncogene)
- SERPINA7 (serpin family A member 7)
- SLC35G1 (solute carrier family 35 member G1)
- STAT1 (signal transducer and activator of transcription 1)
- STAT5B (signal transducer and activator of transcription 5B)
- TWIST1 (twist family bHLH transcription factor 1)
- VEGFA (vascular endothelial growth factor A)
- XYLT1 (xylosyltransferase 1)
